TEAD3 (TEA domain transcription factor 3)
Homo sapiens, ChEA3 tissue library, urinary

Content: genes co-expressed with the factor in samples of this tissue

Co-expressed genes (300):
TRAF4, RGL2, PPARD, LPAR2, PRKD2, DVL3, PACS2, TNK2, INPPL1, DMPK, LRCH4, LCAT, CYTH2, SEPTIN9, CDC42EP4, TMEM259, IDUA, ID1, NAB2, CNKSR1, WASH7P, ATF6B, AGER, SYNGAP1, ULK1,
UCKL1, CACNB3, SIN3B, PCBP4, PPP1R12C, SSBP4, PHF2, FHIP2B, ZSWIM4, PLXNA3, PIP5K1C, EGFL8, EML3, MLLT1, INAFM1, ADAMTS7, RAB40C, NPEPL1, DDR1, PLD2, TMEM190, INS-IGF2, CPSF1, MEX3D, FOXP4,
RP13-608F4.5, WASH2P, PCED1A, ATAT1, AC138969.4, DLGAP4, ACAP3, SH3GLB2, PNKP, PPDPF, CLIP2, LSR, RXRA, ARHGAP23, PLXNB2, SCX, MAPK15, CLASRP, ARRDC1, PDLIM7, PI4KAP2, LEMD2, CDC42EP5, PNPLA2, KRT7,
NHSL3, IRF3, AC005776.1, HDAC7, GTF2IRD1, ZBTB7A, WASH6P, PLEKHG2, NLGN2, RGS12, NECTIN2, WASH3P, CPNE1, PTOV1, PRRT2, ADCY6, B4GALNT4, HIC1, SACK1H, BCL9L, PLA2G4B, BICRA, MED25, TLE2, CAPN1,
ST14, ADCK5, GAK, GABBR1, SEMA3F, CRTC1, USP42, GLI1, CLDN9, SPPL2B, RHBDF1, CC2D1A, RAB11B, ARHGAP39, LENG8, ERF, KIFC2, FO538757.1, CNOT12, TMEM63B, RFX1, PTK7, HOOK2, JUP, MDFI,
ATN1, RALY, STK24, AP1G2, PLEKHA4, PRR36, MAPK8IP3, USP20, CUL7, ADGRL1, SERINC2, PKDCC, NOTCH3, MAFK, ZSCAN1, GRK2, ZNF517, ADAMTS10, SLC75A1, PCNX3, FIZ1, SLC26A10P, EBF4, RELA, OSBPL7,
SRF, MATCAP1, MBOAT7, FZR1, EHBP1L1, MICALL2, MROH6, LAG3, PIM1, CDC42BPG, AKT1, MIDN, CTXN1, RAB25, PITPNM1, NPIPA1, PRICKLE4, JUND, CTC-281F24.5, CNN2, GIGYF1, KDM2A, RAI1, SPSB3, SRC,
PLXNB1, DLG4, ZMIZ2, SCRIB, INF2, SGSM3, TTYH3, MICAL1, GPC1, RNF44, TMEM198B, LRP5, MBD6, DMWD, C1orf159, DCAF5, FAM193B, ARHGEF19, NXF1, PACS1, ZNF362, RCE1, ST6GALNAC4P1, LOXL1, WDR86,
KRT8, SNRNP70, LASP1, GLI4, RELB, MARK2, CEP170B, ANKRD13D, FBN3, BTBD2, RTL5, WDR6, IFT140, EHMT2, STXBP2, EFS, HDAC10, KRT19, NCKAP5L, ANKRD11, SPACA6, SEMA4C, TYK2, MZF1, ABCA7,
YJU2B, TCF25, CIC, CSRP1, ZFTRAF1, SYVN1, SPINT1, INTS15, SOX4, IZUMO4, PCIF1, PTPRF, RABEP2, UBALD1, PRSS50, PHRF1, TULP1, RAF1, STK38, MAPK13, RP11-231C14.4, MAST2, ARHGEF40, MIB2, RNF31,
CHKB, IER5L, TPBG, ARHGAP33, PLEKHN1, TACSTD2, C19orf18, ZNF692, UPF3AP3, SSH3, PILRB, NPIPA7, ZNF335, PGAP2, MUS81, MAP2K7, ATG4B, ZNF827, LRRC56, MEF2B, RNF225, ARHGEF5, SBNO2, C20orf96, B3GNT3,
PHF1, IQCN, RBBP8NL, MAEA, QSOX1, MARK2P5, ADD1, NUMA1, PCDHGC3, SIX5, TNFRSF21, RP11-1166P10.1, MDK, FOXC2, SLC9A1, ZYX, ZNF316, DGCR2, RP11-274B21.3, AKAP17A, ANO8, CPAMD8, CROCC, PABPC1L, NR2F6
